Disease: primary autosomal recessive microcephaly 12
Species: Danio rerio
Database: Alliance of Genome Resources disease annotations
Description: A primary autosomal recessive microcephaly that has material basis in homozygous or compound heterozygous mutation in the CDK6 gene on chromosome 7q21.
Identifier: DOID:0070284
Synonyms: CDK6-related condition; MCPH12
Parent terms: is a autosomal recessive primary microcephaly
Evidence codes: IEA electronic annotation

Associated genes (1):
- cdk6 (cyclin dependent kinase 6): implicated via orthology, IEA based on CDK6 (Hsa)
